Organism: Homo sapiens
Source: Probes & Drugs

Targets (11):
- HDAC3 (histone deacetylase 3): cellular pActivity 6.68
- HDAC6 (histone deacetylase 6): cellular pActivity 6.68
- HDAC8 (histone deacetylase 8): cellular pActivity 6.68
- HDAC11 (histone deacetylase 11): cellular pActivity 6.68
- HDAC9 (histone deacetylase 9): cellular pActivity 6.68
- HDAC10 (histone deacetylase 10): cellular pActivity 6.68
- HDAC7 (histone deacetylase 7): cellular pActivity 6.68
- HDAC4 (histone deacetylase 4): cellular pActivity 6.68
- HDAC5 (histone deacetylase 5): cellular pActivity 6.68
- HDAC1 (histone deacetylase 1): cellular pActivity 6.68
- HDAC2 (histone deacetylase 2): cellular pActivity 6.68

Compound: PD182067
